Organism: Homo sapiens
Source: Harmonizome dataset PFOCR Pathway Figure Associations 2024
Set type: pathway
Association: protein-pathway associations extracted from figures in published literature
Measurement: association by literature curation

Genes (8):
- RAD51 (RAD51 recombinase)
- CENPC (centromere protein C)
- NIN (ninein)
- RPA1 (replication protein A1)
- PTEN (phosphatase and tensin homolog)
- MCM2 (minichromosome maintenance complex component 2)
- MTOR (mechanistic target of rapamycin kinase)
- MVP (major vault protein)

Set: PMC11046879__F2
Illustrates the functions of PTEN in the cytoplasm and nucleus (Pathway Figure Optical Character Recognition, )
Study: PMC11046879
Link: https://pfocr.wikipathways.org/figures/PMC11046879__F2.html
